# NFX1 human tf ARCHS4 coexpression

Organism: Homo sapiens
Source: Enrichr library ARCHS4 TFs Coexp
Set type: genes whose expression correlates most with the named gene across public RNA-seq samples
Resource: http://amp.pharm.mssm.edu/archs4

Genes (299):
REXO1L1P OR11A1 SHISA9 RP1L1 C2orf92 MIPOL1 RP5-1000K24.2 C4BPB ZNF519 GADL1 BMS1P17 ZNF780A POU5F2 MORC4 ZNF471 FOXL2NB CHST12 IL15 CFAP74 C4orf36 XRCC2 ODF2L KLRD1 TRIM4 EFCAB12
TEX9 NXNL2 SPATA6L FAM47E ANKRD20A3P ADAMTSL3 CCDC144BP MTFR1L ZNF280D PRDM7 C2orf81 EPPIN AKR1B15 CCDC148 EFCAB6 PCDHA4 SLC27A5 INTU TMEM78 RP11-169L17.3 LHFPL5 RP11-47I22.4 RP11-74M13.4 CEP43 ASPA
ALG11 LECT2 APOL4 ERVW-1 STK33 AC009299.4 PGM5P2 KIR3DX1 DYNAP ANKRD20A19P CTC-281F24.3 HLA-DQA1 FOXD4L5 NOL8 RP5-1063M23.3 ORC4 EFCAB3 ZNF37A INO80C ZDHHC15 RP11-749H20.3 SLFN12L RP11-455G16.1 CASP8 SPTLC3
PUS7L TPTEP1 KCNE4 GOLGA2P5 CCDC169 HTN1 CCDC30 LCLAT1 TPH2 SHC4 PRDM5 CTD-2554C21.2 CYSLTR1 CFLAR NOPCHAP1 UNC80 ALPK1 EFHC1 HLA-L IGFL4 RBM48 CRYBB2P1 ZNF333 SZT2 GH1
CDKL5 FRK STARD9 PCSK5 TIGD1 HTRA4 RP11-453N18.1 SLC18A1 KCNB1 POTEC ROCK1P1 RPS4XP5 RP11-308D16.2 B4GALNT2 USP15 RILPL2 FSIP2 FAM241A ABCA9 HCAR1 LIMD1 MCF2L2 EFCAB13 ACOT11 RP11-260N14.1
ARHGAP28 CSTPP1 ZNF445 WFDC1 SFXN2 TMEM44 EPB41L4A DDHD1 DYTN XAF1 DNAJC10 ANKRD30BP2 RBM48P1 CYB5R5 SRD5A1 TCAF2 ZC3H11D UTS2B SLC22A25 PATE4 RP11-15B24.5 SCART1 ATP10B CYB5R4 OPRM1
SULT1B1 GOLGA2P11 MYORG DMBT1L1 SDCCAG8 CA5B TRAPPC3L RP11-484L7.2 RP11-153M7.3 C12orf60 CYP46A1 LDHAL6CP FCRL5 RAD51D RDH16 CMSS1 PEAK1 TCTN1 OLA1P3 AC024560.3 VPS13B GSTM2 RASEF ASTN2 KLF8
MYLK3 TMEM182 CCDC122 SLC14A2 TOGARAM2 CROCCP3 RP11-307A17.2 ZNF480 WTIP DMAC2L RPL21P44 FGF13 ASB4 EPS15P1 GLIPR1L2 GABRR3 TMEM192 EGFL8 PPIAL4G TTC7B CFAP92 AP002962.1 BLOC1S6 GNRHR2 ANKRD36BP2
GPR137C HELB LDHBP1 ARL17A KIAA2012 KIAA1328 ZNF670-ZNF695 DCAF1 ZBTB8B SUMF1 RP11-536C10.3 PRPF3 RP11-574M7.1 MTRFR CROCCP4 RP11-646I6.3 RPAP2 GALR1 ZNF621 ZSCAN30 CAPS2 CTB-134H23.3 GSG1 PPP5D1P STK3
MAS1 CFAP54 POLR1HASP HTN3 GSTO2 ASB3 KYNU AP4S1 NOL8P1 RP11-10O17.1 TMEM212 KCNV1 C12orf76 ZNF875 PARP15 ZNF562 TTC34 MBD5 ACOXL RPP14 WDPCP REL FAM111B GYG2P1 FTO
AL023806.1 PGBD2 FBXO15 CCDC125 WHAMMP3 MC2R ANKEF1 SFT2D2 RP11-9J18.1 SULT1C5P FBXL2 FAM228B DPY19L2P2 C2CD2 CECR7 GSAP ATXN3 NPAP1 ANKRD6 CCDC144A HNRNPA1P54 FNTA TMC2 ZNF876P DIS3
DUSP11 WHAMMP2 COMMD3 ATP9B PKD1L2 RP11-124L9.2 NEDD4 CWF19L1 AC008072.1 KCNJ5 LINC02898 CLN5 ANKLE1 DELEC1 CYP3A5 DNM1P51 SACM1L GTF2IP7 RP11-526A4.1 ACSF3 TEX35 CFAP69 AGGF1P8 ZNF37BP
